microRNA set: eosinophil differentiation (GO:0030222)
Species: Homo sapiens
Database: miEAA, GO Annotations indirect mature

microRNAs (82):
hsa-let-7a-5p, hsa-let-7b-5p, hsa-let-7c-5p, hsa-let-7d-5p, hsa-let-7e-5p, hsa-let-7f-5p, hsa-let-7g-5p, hsa-let-7i-5p, hsa-miR-10b-3p, hsa-miR-1180-5p, hsa-miR-1197, hsa-miR-122-5p, hsa-miR-124-3p, hsa-miR-1304-3p, hsa-miR-130b-5p, hsa-miR-141-3p, hsa-miR-143-5p, hsa-miR-187-5p, hsa-miR-205-5p, hsa-miR-221-3p, hsa-miR-222-3p, hsa-miR-223-3p, hsa-miR-296-3p, hsa-miR-3120-5p, hsa-miR-3122,
hsa-miR-3135b, hsa-miR-3148, hsa-miR-32-3p, hsa-miR-335-5p, hsa-miR-3652, hsa-miR-3913-5p, hsa-miR-4278, hsa-miR-4330, hsa-miR-4430, hsa-miR-4457, hsa-miR-4458, hsa-miR-4500, hsa-miR-450a-1-3p, hsa-miR-4639-3p, hsa-miR-4643, hsa-miR-466, hsa-miR-4668-5p, hsa-miR-4716-3p, hsa-miR-4731-3p, hsa-miR-4753-3p, hsa-miR-4763-5p, hsa-miR-4768-5p, hsa-miR-4789-3p, hsa-miR-4801, hsa-miR-504-3p,
hsa-miR-518a-5p, hsa-miR-527, hsa-miR-548c-3p, hsa-miR-548v, hsa-miR-5589-3p, hsa-miR-564, hsa-miR-5693, hsa-miR-5698, hsa-miR-593-3p, hsa-miR-603, hsa-miR-625-5p, hsa-miR-628-5p, hsa-miR-6499-3p, hsa-miR-6513-5p, hsa-miR-6732-5p, hsa-miR-6794-3p, hsa-miR-6794-5p, hsa-miR-6805-5p, hsa-miR-6809-3p, hsa-miR-6817-3p, hsa-miR-6818-3p, hsa-miR-6833-3p, hsa-miR-6873-3p, hsa-miR-6888-3p, hsa-miR-6894-3p,
hsa-miR-6895-3p, hsa-miR-7110-3p, hsa-miR-7114-3p, hsa-miR-8080, hsa-miR-8485, hsa-miR-891a-3p, hsa-miR-98-5p
